Organism: Homo sapiens
Source: Enrichr library Rummagene kinases
Set type: gene sets mined from supplementary tables of open-access papers
Resource: https://rummagene.com/

Genes (66):
AHR, APBB1, ATP2B4, BRF2, BUB1, CASP4, CASP5, CCHCR1, CCND1, CDC37, CDC42, CDK2, CTSH, DYNLL1, EPB41, F2RL1, FANCI, FHL1, FKBP4, GTF2H3, HIP1, HSPA2, IL4R, ITGB1, KIF11,
KIF2C, KLC1, LAMC1, LLGL1, LSM4, LYN, MAGEH1, MAP1B, MEF2D, MTA1, MYH9, NASP, NOTCH1, NUP155, NUP62, PBK, PIN1, PPP2R2B, PPP5C, PRNP, PSMA3, RABEP1, RAC1, RB1, RBX1,
RFC4, RHOA, RRP1B, SGO2, SH3GL3, SIKE1, SNCA, SNRPA1, SPA17, SQSTM1, SUPT5H, TAF10, TPD52L2, TSNAX, USP2, WDTC1

Gene set: PMC4384327-12859 2014 432 MOESM6 ESM.pdf-5-MAP3K3 MAP3K3
Study: PMC4384327
